GO term: cyclin-dependent protein serine/threonine kinase regulator activity
Species: Gallus gallus
Database: Gene Ontology annotations
Description: Modulates the activity of a cyclin-dependent protein serine/threonine kinase, enzymes of the protein kinase family that are regulated through association with cyclins and other proteins.
Identifier: GO:0016538
Parent terms: is a cyclin-dependent protein kinase regulator activity
Child terms with annotated genes: cyclin-dependent protein serine/threonine kinase inhibitor activity (8); cyclin-dependent protein serine/threonine kinase activator activity (9)
Aspect: molecular function
Evidence codes: IBA biological aspect of ancestor; IEA electronic annotation

Genes annotated directly: enables, IEA (7):
A0A8V0X1T3 CCNK CCNT1 CCNT2 CKS1B CKS2 SAP30BP

Genes annotated directly: enables, IEA; IBA (7):
- CCNA2 (cyclin A2)
- CCNB1 (cyclin B1)
- CCNB3 (cyclin B3)
- CCNC (cyclin C)
- CCNH (cyclin H)
- CCNL1 (cyclin L1)
- CCNL2 (cyclin L2)

Genes annotated directly: enables, IBA (13):
- CCNJL (cyclin J-like)
- CCNJ (cyclin J)
- CNPPD1 (cyclin Pas1/PHO80 domain containing 1)
- CCND1 (cyclin D1)
- CCNG1 (cyclin G1)
- CCNI2 (cyclin I family member 2)
- CCND3 (cyclin D3)
- CCNI (cyclin I)
- CCND2 (cyclin D2)
- CCNF (cyclin F)
- CCNE1 (cyclin E1)
- CCNO (cyclin O)
- CCNA1 (cyclin A1)

Further genes annotated to more specific terms (11):
ANKRD42 CDK5R1 CDK5R2 CDKN1A CDKN1B CDKN1C CDKN2B HEXIM1 KAT2B LOC101751545 MNAT1
